# Charcot-Marie-Tooth disease type 2

Organism: Drosophila melanogaster
Source: Alliance of Genome Resources disease annotations
Evidence codes: IEA electronic annotation

A Charcot-Marie-Tooth disease characterized by abnormalities in the axon of the peripheral nerve cell.

Associated genes (7):
- AspRS-m (Aspartyl-tRNA synthetase, mitochondrial): implicated via orthology, IEA based on DARS2 (Hsa)
- CG4942 (uncharacterized protein): implicated via orthology, IEA based on COX18 (Hsa)
- fzo (fuzzy onions): implicated via orthology, IEA based on MFN2 (Hsa), mfn2 (Dre)
- GlyRS (Glycyl-tRNA synthetase): implicated, CEA (P{UAS-GlyRS.P234KY.HA}unspecified) PMID:25972375; CEA (GlyRS<EX34>) PMID:17529987; CEA (P{UAS-GlyRS.P234KY-2}unspecified) PMID:25972375 | implicated via orthology, IEA based on gars1 (Dre)
- insc (inscuteable): implicated, CEA (P{TRiP.HMJ22537}unspecified) PMID:38589651 | implicated via orthology, IEA based on INSC (Hsa)
- Marf (Mitochondrial assembly regulatory factor): implicated, CEA (P{UAS-Marf.RNAi.U}unspecified) PMID:27841259; CEA (P{UAS-Marf.R364Wlike}unspecified) PMID:29898954; CEA (P{UAS-Marf.R94Qlike}unspecified) PMID:29898954; 3 more | implicated via orthology, IEA based on MFN2 (Hsa), mfn2 (Dre)
- Rab7 (Rab7): implicated, CEA (TI{GAL4}Rab7<Gal4-KO>) PMID:24327558 | implicated via orthology, IEA based on RAB7A (Hsa)

Further genes annotated to more specific terms (28):
- Gdap1 (Gdap1)
- jp (junctophilin)
- Nep2 (Neprilysin 2)
- Naglu (N-acetyl-alpha-glucosaminidase)
- MetRS (Methionyl-tRNA synthetase)
- stv (starvin)
- CG13133 (uncharacterized protein)
- tn (thin)
- RhoGAP54D (Rho GTPase activating protein at 54D)
- Hsp67Bc (Heat shock gene 67Bc)
- LamC (Lamin C)
- unc-104 (uncoordinated-104)
- Lam (Lamin)
- iav (inactive)
- CG13531 (uncharacterized protein)
- Nep4 (Neprilysin 4)
- Atpalpha (Na pump alpha subunit)
- CG1544 (uncharacterized protein)
- Mpv17 (Mitochondrial inner membrane protein MPV17)
- TER94 (Transitional endoplasmic reticulum 94)
- PNKP (Polynucleotide kinase 3'-phosphatase)
- Nep1 (Neprilysin 1)
- Dhc64C (Dynein heavy chain 64C)
- HisRS (Histidyl-tRNA synthetase)
- nan (nanchung)
- AlaRS (Alanyl-tRNA synthetase)
- l(2)efl (lethal (2) essential for life)
- CG4461 (uncharacterized protein)

Identifier: DOID:0050539
Synonyms: Charcot-Marie-Tooth disease, type II; Charcot-Marie-Tooth, type 2; hereditary motor and sensory neuropathy Guadalajara neuronal type; hereditary motor and sensory neuropathy Okinawa type; hereditary motor and sensory neuropathy type 2; hereditary motor and sensory neuropathy type II
Parent terms: is a Charcot-Marie-Tooth disease
Child terms with annotated genes: Charcot-Marie-Tooth disease axonal type 2JJ (1); Charcot-Marie-Tooth disease type 2KK (1); Charcot-Marie-Tooth disease type 2B1 (2); Charcot-Marie-Tooth disease type 2B (1); Charcot-Marie-Tooth disease axonal type 2T (3); Charcot-Marie-Tooth disease type 2R (1); Charcot-Marie-Tooth disease, axonal type 2W (1); Charcot-Marie-Tooth disease axonal type 2F (3); Charcot-Marie-Tooth disease type 2D (1); Charcot-Marie-Tooth disease axonal type 2K (2); Charcot-Marie-Tooth disease type 2Y (1); Charcot-Marie-Tooth disease axonal type 2Q (1); Charcot-Marie-Tooth disease axonal type 2U (1); Charcot-Marie-Tooth disease axonal type 2L (2); Charcot-Marie-Tooth disease axonal type 2O (1); Charcot-Marie-Tooth disease axonal type 2X (1); Charcot-Marie-Tooth disease axonal type 2N (1); Charcot-Marie-Tooth disease axonal type 2V (1); Charcot-Marie-Tooth disease type 2B2 (1); Charcot-Marie-Tooth disease axonal type 2C (3); autosomal dominant distal hereditary motor neuronopathy 2 (2); Charcot-Marie-Tooth disease type 2DD (1); Charcot-Marie-Tooth disease type 2EE (1); Charcot-Marie-Tooth Disease, Type 2A (3)
